Organism: Homo sapiens
Source: miEAA, miRTarBase mature

microRNAs (2):
- hsa-let-7e-5p
- hsa-miR-186-3p

microRNA set: RAI2
